Organism: Homo sapiens
Source: Harmonizome dataset DISEASES Curated Gene-Disease Association Evidence Scores
Set type: disease
Association: gene-disease associations by integrating evidence from manual literature curation
Measurement: association by literature curation

Genes (10):
CLCN2, CACNB4, NHLRC1, GABRA1, ARX, CSTB, EPM2A, GABRD, EFHC1, CDKL5

Set: electroclinical syndrome
An epilepsy syndrome that is a group of clinical entities showing a cluster of electro-clinical characteristics, classified according to age at onset, cognitive and developmental antecedents and consequences, motor and sensory examinations, EEG features, provoking or triggering factors, and patterns of seizure occurrence with respect to sleep. (Human Disease Ontology, DOID_0050701)
